endosome to plasma membrane protein transport
Canis lupus familiaris, Gene Ontology annotations

The directed movement of proteins from the endosome to the plasma membrane in transport vesicles.

Identifier: GO:0099638
Parent terms: is a intracellular protein transport; is a endocytic recycling; is a establishment of protein localization to plasma membrane; is a protein localization to plasma membrane
Child terms with annotated genes: neurotransmitter receptor transport, endosome to plasma membrane (11)
Aspect: biological process
Evidence codes: IBA biological aspect of ancestor; IEA electronic annotation; ISS sequence or structural similarity

Genes annotated directly (6):
- ATP6AP1 (ATPase H+ transporting accessory protein 1): involved in, IEA
- RAB7A (RAB7A, member RAS oncogene family): involved in, ISS
- SNAP23 (synaptosome associated protein 23): involved in, IEA
- SORL1 (sortilin related receptor 1): involved in, IEA
- TRARG1 (trafficking regulator of GLUT4 (SLC2A4) 1): involved in, IBA
- VPS35 (VPS35 retromer complex component): involved in, IBA

Further genes annotated to more specific terms (10):
ARHGAP44 ERBIN GRIP1 GRIP2 GRIPAP1 LRRC1 LRRC7 RAB11A SCRIB TAX1BP3
